Organism: Rattus norvegicus
Source: Gene Ontology annotations
Aspect: biological process
Evidence codes: IDA direct assay; IEA electronic annotation; IEP expression pattern; IGI genetic interaction; IMP mutant phenotype; ISO sequence orthology; ISS sequence or structural similarity

Genes annotated directly (80):
- Bcl2l1 (Bcl2-like 1): involved in, IDA PMID:21410437
- Nfe2l2 (NFE2 like bZIP transcription factor 2): involved in, IEP PMID:31089916
- Cycs (cytochrome c, somatic): involved in, IDA PMID:21410437
- Tnf (tumor necrosis factor): involved in, IEP PMID:38453769
- Cx3cr1 (C-X3-C motif chemokine receptor 1): involved in, IGI with Cx3cl1 (occurs in microglial cell) PMID:12059974
- Hspa1a (heat shock protein family A (Hsp70) member 1A): involved in, IEP PMID:22526757
- Hspd1 (heat shock protein family D (Hsp60) member 1): involved in, IEP PMID:23447644
- Mir145 (microRNA 145): involved in, IEP PMID:23166305; IEP PMID:31583047
- Stat3 (signal transducer and activator of transcription 3): involved in, IMP PMID:23884942
- Oaz1 (ornithine decarboxylase antizyme 1): involved in, IEP PMID:8649218
- Aqp5 (aquaporin 5): involved in, IEP PMID:38453769
- Map2k2 (mitogen activated protein kinase kinase 2): involved in, IDA PMID:9169613
- Mef2c (myocyte enhancer factor 2C): involved in, IDA (occurs in CA1 field of hippocampus) PMID:19103177
- Casr (calcium-sensing receptor): involved in, IEP PMID:21488219
- Eif4ebp1 (eukaryotic translation initiation factor 4E binding protein 1): involved in, IEP PMID:20736160
- Hk2 (hexokinase 2): involved in, IDA PMID:21410437; IEA
- Nppc (natriuretic peptide C): involved in, IEA; ISO
- Ubd (ubiquitin like modifier D): involved in, IEP PMID:29438664
- Map2k6 (mitogen-activated protein kinase kinase 6): involved in, IEP PMID:20550965
- Crebbp (CREB binding lysine acetyltransferase): involved in, IEP PMID:24338162
- Bcl2l2 (Bcl2-like 2): involved in, IEP PMID:10724126
- Pink1 (PTEN induced kinase 1): involved in, IEP PMID:25791474
- P2rx2 (purinergic receptor P2X 2): involved in, IMP (occurs in CA1 field of hippocampus; occurs in CA2 field of hippocampus) PMID:12849743
- Eef2k (eukaryotic elongation factor-2 kinase): involved in, IEP PMID:12920134
- Mb (myoglobin): involved in, IEP PMID:2079231
- Rela (RELA proto-oncogene, NF-kB subunit): involved in, IEP PMID:31583047
- Myb (MYB proto-oncogene, transcription factor): involved in, IEP PMID:24828495
- Rest (RE1-silencing transcription factor): involved in, IEP PMID:12657670; IDA PMID:22371606; IDA PMID:25108103
- Itgam (integrin subunit alpha M): involved in, IEP PMID:19019197; IEP PMID:19105227
- Mir222 (microRNA 222): involved in, IEP PMID:28859292
- Map2k3 (mitogen activated protein kinase kinase 3): involved in, IEP PMID:20550965
- Fgfr1 (Fibroblast growth factor receptor 1): involved in, IEP PMID:10521571
- Pde4d (phosphodiesterase 4D): involved in, IEP PMID:38453769
- Bcl2 (BCL2, apoptosis regulator): acts upstream of or within, ISO | involved in, IEP PMID:31583047; IEA
- Fn1 (fibronectin 1): involved in, IEP PMID:12482021
- Mir320a (microRNA 320a): involved in, IEP PMID:25268616; IEP PMID:26092503; IEP PMID:27760486; IEP PMID:31089916
- Slc26a5 (solute carrier family 26 member 5): involved in, IEP PMID:15925203
- Il6 (interleukin 6): involved in, IEP PMID:38453769
- Hspb1 (heat shock protein family B (small) member 1): involved in, IEP PMID:10559386
- Bid (BH3 interacting domain death agonist): involved in, IEP PMID:11934844
- Hkdc1 (hexokinase domain containing 1): involved in, IEA
- Traf6 (TNF receptor associated factor 6): involved in, IEP PMID:27538408
- Ptk2b (protein tyrosine kinase 2 beta): involved in, IMP PMID:15814199
- Mir210 (microRNA 210): involved in, IEP PMID:34337881
- Abraxas2 (abraxas 2, BRISC complex subunit): involved in, IEA; ISO
- Aifm1 (apoptosis inducing factor, mitochondria associated 1): involved in, IEP PMID:15181376
- Map2k1 (mitogen activated protein kinase kinase 1): involved in, IEP PMID:38453769
- Map3k5 (mitogen-activated protein kinase kinase kinase 5): involved in, IEP PMID:20550965
- Camk2a (calcium/calmodulin-dependent protein kinase II alpha): acts upstream of or within, ISO | involved in, ISS
- Hspa1b (heat shock protein family A (Hsp70) member 1B): involved in, IEP PMID:22526757
- Cx3cl1 (C-X3-C motif chemokine ligand 1): involved in, IGI with Cx3cr1 (occurs in cerebral cortex neuron) PMID:12059974
- Hyou1 (hypoxia up-regulated 1): acts upstream of or within, ISO | involved in, ISO
- Aldh2 (aldehyde dehydrogenase 2 family member): involved in, IEP PMID:30131474
- Rnls (renalase, FAD-dependent amine oxidase): involved in, IEP PMID:21297953
- Arid1b (AT-rich interaction domain 1B): involved in, IEP PMID:14633620
- Gsr (glutathione-disulfide reductase): involved in, IEP PMID:9434704
- Prnp (prion protein): involved in, IMP PMID:38078417
- P2rx4 (purinergic receptor P2X 4): involved in, IMP (occurs in CA1 field of hippocampus; occurs in CA2 field of hippocampus) PMID:12849743
- Bax (BCL2 associated X, apoptosis regulator): involved in, IEP PMID:31583047
- Sos1 (SOS Ras/Rac guanine nucleotide exchange factor 1): involved in, IDA PMID:26442853
- Gja1 (gap junction protein, alpha 1): involved in, IEP PMID:24728265; ISO
- Casp9 (caspase 9): involved in, IEP PMID:11934844
- Scnn1b (sodium channel epithelial 1 subunit beta): involved in, IEP PMID:24553299
- Stub1 (STIP1 homology and U-box containing protein 1): involved in, IDA (occurs in cerebral cortex neuron) PMID:19953350
- Ppargc1a (PPARG coactivator 1 alpha): involved in, IEP PMID:21302669
- Cav3 (caveolin 3): involved in, IEP PMID:29438664
- Kcnj11 (potassium inwardly-rectifying channel, subfamily J, member 11): acts upstream of or within, ISO | involved in, IEP PMID:20971764
- Eef2 (eukaryotic translation elongation factor 2): involved in, IEP PMID:15211596
- Mir143 (microRNA 143): involved in, IEP PMID:28859292
- Sqstm1 (sequestosome 1): involved in, IEP PMID:23782269
- Fas (Fas cell surface death receptor): involved in, IEP PMID:30301943
- Nqo1 (NAD(P)H quinone dehydrogenase 1): involved in, IEP PMID:31399183
- Gjb2 (gap junction protein, beta 2): involved in, IEP PMID:24728265
- Egr1: involved in, IDA PMID:1859855; IEA; ISO
- Pdia3 (protein disulfide isomerase family A, member 3): involved in, IEP PMID:12872233
- Tigar (TP53 induced glycolysis regulatory phosphatase): involved in, IEA; ISO
- Mlycd (malonyl-CoA decarboxylase): involved in, IMP PMID:15105298
- Glrx (glutaredoxin): involved in, IEP PMID:19938943
- Hk1 (hexokinase 1): involved in, IDA PMID:21410437; IEA
- Akt1 (AKT serine/threonine kinase 1): involved in, IEP PMID:24601882

Genes annotated directly: acts upstream of or within, ISO (12):
- Slc8a2 (solute carrier family 8 member A2)
- Uchl1 (ubiquitin C-terminal hydrolase L1)
- Tp53 (tumor protein p53)
- Mir874 (microRNA 874)
- Panx2 (pannexin 2)
- Sirt5 (sirtuin 5)
- Cav1 (caveolin 1)
- Panx1 (Pannexin 1)
- Aqp3 (aquaporin 3 (Gill blood group))
- Kcnj8 (potassium inwardly-rectifying channel, subfamily J, member 8)
- Faim2 (Fas apoptotic inhibitory molecule 2)
- Rcan1 (regulator of calcineurin 1)

Genes annotated directly: involved in, ISO (12):
- Rock2 (Rho-associated coiled-coil containing protein kinase 2)
- Trem2 (triggering receptor expressed on myeloid cells 2)
- Gpr31 (G protein-coupled receptor 31)
- Pik3cb (phosphatidylinositol-4,5-bisphosphate 3-kinase, catalytic subunit beta)
- Atp5if1 (ATP synthase inhibitory factor subunit 1)
- Ndnf (neuron-derived neurotrophic factor)
- Gpr35 (G protein-coupled receptor 35)
- Csf1 (colony stimulating factor 1)
- Csf1r (colony stimulating factor 1 receptor)
- Nol3 (nucleolar protein 3)
- Cpeb4 (cytoplasmic polyadenylation element binding protein 4)
- Npr3 (natriuretic peptide receptor 3)

Genes annotated directly: involved in, ISS; ISO (4):
- Cib1 (calcium and integrin binding 1)
- Per2 (period circadian regulator 2)
- Popdc1 (popeye domain cAMP effector 1)
- Ppif (peptidylprolyl isomerase F)

Shown not to apply (1):
- Aifm1 : involved in, IEP PMID:23685150

GO term: response to ischemia
Any process that results in a change in state or activity of an organism (in terms of movement, secretion, enzyme production, gene expression, etc.) as a result of a inadequate blood supply.
Identifier: GO:0002931
Parent terms: is a response to stress
